Relations of Homo sapiens OR9A4 in curated interaction databases, through Pathway Commons

OR9A4 interacts with ACTC1 (BioGRID) [PMID 30890647].